GO term: amino acid metabolic process
Species: Homo sapiens
Database: Gene Ontology annotations
Description: The chemical reactions and pathways involving amino acids, carboxylic acids containing one or more amino groups.
Identifier: GO:0006520
Synonyms: cellular amino acid metabolic process; cellular amino acid metabolism
Parent terms: is a primary metabolic process
Child terms with annotated genes: arginine metabolic process (15); aspartate metabolic process (8); glutamate metabolic process (26); amino acid biosynthetic process (55); amino acid catabolic process (115); aromatic amino acid metabolic process (30); branched-chain amino acid metabolic process (28); carnosine metabolic process (2); amino acid activation (47); proteinogenic amino acid metabolic process (153); non-proteinogenic amino acid metabolic process (43)
Aspect: biological process
Evidence codes: IBA biological aspect of ancestor; IDA direct assay; IEA electronic annotation; IGI genetic interaction; NAS non-traceable author statement; TAS traceable author statement

Genes annotated directly (16):
- ACCS (1-aminocyclopropane-1-carboxylate synthase homolog (inactive)): involved in, IBA
- ACCSL (1-aminocyclopropane-1-carboxylate synthase homolog (inactive) like): involved in, IBA
- BPHL (biphenyl hydrolase like): involved in, TAS PMID:7759552
- CTNS (cystinosin, lysosomal cystine transporter): involved in, NAS PMID:9537412
- DIO1 (iodothyronine deiodinase 1): involved in, IGI with SLC16A2 (has input 3,3',5'-triiodo-L-thyronine) PMID:26305885
- GCAT (glycine C-acetyltransferase): involved in, NAS PMID:10712613
- GGT1 (gamma-glutamyltransferase 1): involved in, IDA PMID:14754911; TAS PMID:2904146
- GGT5 (gamma-glutamyltransferase 5): involved in, IDA PMID:1676842
- GLS2 (glutaminase 2): involved in, TAS PMID:10620514; IEA
- GSS (glutathione synthetase): involved in, TAS PMID:8896573
- PEPD (peptidase D): involved in, TAS PMID:1972707
- PM20D1 (peptidase M20 domain containing 1): involved in, IDA PMID:27374330; IEA
- PTS (6-pyruvoyltetrahydropterin synthase): involved in, TAS PMID:3308682
- QDPR (quinoid dihydropteridine reductase): involved in, TAS PMID:3033643
- SCLY (selenocysteine lyase): involved in, TAS PMID:10692412
- SLC16A2 (solute carrier family 16 member 2): acts upstream of, IGI with DIO1 (has input 3,3',5'-triiodo-L-thyronine) PMID:26305885

Genes annotated directly: involved in, IEA (18):
GOT2, OTC, CAD, SDS, TAT, GOT1L1, GLUD1, DDC, ASPG, GOT1, GLUD2, GLS, SDSL, GLDC, ACY1, BLOC1S6, HDC, SRR

Further genes annotated to more specific terms (213):
MMUT, ALDH4A1, UROC1, AARS2, AARS1, AHCYL2, ADI1, BCKDHA, MCCC2, DALRD3, HIBCH, FARSA, FOLH1, RARS1, TDO2, IDO2, RIMKLB, QRSL1, DARS2, ART4, TARS1, RIMKLA, QPRT, CPS1, MTHFD1,
GCLM, IVD, CARS1, SARS1, KYNU, FOLH1B, BCAT1, ARHGAP11B, HSD17B10, HPDL, SIRT4, ACMSD, HYKK, NOXRED1, WARS1, PSPH, GPT2, AGXT2, YARS2, GARS1, DARS1, ACAT1, PYCR1, NARS2, DBT,
ALDH7A1, AFMID, ALDH5A1, ALDH1A1, ACAD8, SEPSECS, AHCYL1, ADSS2, VARS2, NOS2, DDAH1, KMO, ENOSF1, NOS1, BCAT2, QARS1, EGLN2, BLMH, MCCC1, CRYM, AASS, NADSYN1, HARS1, AIMP1, GLUL,
AIMP2, SEPHS2, MARS2, GSTZ1, GAD2, BHMT, AMDHD1, GLYATL1B, NOS3, PARS2, ASNS, ASL, SLC25A2, MRI1, DDO, CSAD, RIDA, LRRC47, LARS2, FH, PCBD1, BHMT2, PPM1K, SLC25A21, NARS1,
ASS1, ASRGL1, PYCR3, SHMT2, CARNMT1, GCLC, OAT, ECHS1, MTAP, BAAT, MAT1A, PRODH2, CARS2, EARS2, TARS3, RARS2, AADAT, IDO1, WARS2, KARS1, PAH, P4HB, GPT, TH, DPEP1,
MTRR, HAAO, FARS2, PFAS, SEPHS1, TPH2, GLYAT, ALDH18A1, CRAT, A0AAG2SXN7, PIPOX, NMNAT2, APIP, ASPA, ARG1, ECHDC2, VARS1, LARS1, TARS2, EPRS1, SLC39A8, AGMAT, SHMT1, HAO1, ALDH6A1,
SARS2, HARS2, GCDH, CARNS1, PYCR2, HMGCLL1, NIT2, IARS2, AHCY, HPD, AMT, FARSB, MARS1, ABAT, AUH, HMGCL, MTR, GCSH, DAO, ARG2, BCKDK, CDO1, TPH1, CTH, GATC,
CBS, MTHFR, HAL, UCP2, UPB1, DGLUCY, SLC25A44, PCCA, FAH, NOX4, GATB, EEF1E1, IL4I1, NAGS, HNMT, DPYD, AGXT, PHGDH, ETFA, IARS1, HIBADH, PSAT1, DHTKD1, GLYATL1, HOGA1,
GAD1, ENOPH1, AARSD1, HGD, YARS1, MPST, PCCB, ETFB, GNMT, DLD, PRODH, ACADSB, BCKDHB
